double-strand break repair via homologous recombination
Gallus gallus, Gene Ontology annotations

The error-free repair of a double-strand break in DNA in which the broken DNA molecule is repaired using homologous sequences. A strand in the broken DNA searches for a homologous region in an intact chromosome to serve as the template for DNA synthesis. The restoration of two intact DNA molecules results in the exchange, reciprocal or nonreciprocal, of genetic material between the intact DNA molecule and the broken DNA molecule.

Identifier: GO:0000724
Synonyms: HDR; homologous recombinational repair; homology-directed repair; HRR; Rad51-dependent recombinational repair; Rhp51-dependent recombinational repair
Parent terms: is a recombinational repair; is a double-strand break repair
Child terms with annotated genes: double-strand break repair via break-induced replication (4); double-strand break repair via synthesis-dependent strand annealing (9); replication-born double-strand break repair via sister chromatid exchange (5)
Aspect: biological process
Evidence codes: IBA biological aspect of ancestor; IDA direct assay; IEA electronic annotation; IMP mutant phenotype; ISS sequence or structural similarity; TAS traceable author statement

Genes annotated directly (13):
- CDK1 (cyclin dependent kinase 1): involved in, TAS
- FBXO18 (F-box protein, helicase, 18): involved in, IMP PMID:17283053; IBA
- MAD2L2 (mitotic arrest deficient 2 like 2): involved in, IMP PMID:15988022
- MCM8 (minichromosome maintenance 8 homologous recombination repair factor): involved in, IDA PMID:22771115; IBA; IEA
- MCM9 (minichromosome maintenance 9 homologous recombination repair factor): involved in, IDA PMID:22771115; IBA; IEA
- MMS22L (MMS22 like, DNA repair protein): involved in, IEA; IBA; ISS
- MRE11 (MRE11 homolog, double strand break repair nuclease): involved in, IBA; IEA; ISS
- PRKDC (protein kinase, DNA-activated, catalytic polypeptide): involved in, TAS
- RAD51 (RAD51 recombinase): involved in, IEA; ISS
- RAD54B (RAD54 homolog B (S. cerevisiae)): involved in, IBA | acts upstream of or within, ISS
- SAMHD1 (SAM and HD domain containing deoxynucleoside triphosphate triphosphohydrolase 1): involved in, ISS
- SFR1 (SWI5 dependent homologous recombination repair protein 1): involved in, IEA; IBA; ISS
- SMC5 (structural maintenance of chromosomes 5): involved in, IBA; ISS

Genes annotated directly: involved in, IEA (27):
AP5Z1, ASTE1, ATM, BRD9, CHD4, DMC1, FAN1, HELQ, HTATSF1, INO80, INTS3, POLL, POLN, PSMD14, RAD50, RAD54L, RBBP8, RFWD3, RMI2, RNF169, SLX4, TOP3A, TOPBP1, XRCC3, YY2,
ZFYVE26, ZMYND8

Genes annotated directly: involved in, IBA (13):
A0A8V0X4Y2, A0A8V1A9M9, HUS1, LOC101748706, LOC424727, NSMCE1, RECQL, RECQL5, REV3L, SMC6, WDR48, WRN, ZSWIM7

Genes annotated directly: involved in, IBA; IEA (16):
- A0A8V1AF36
- BLM (Bloom syndrome RecQ like helicase)
- BRCA1 (BRCA1 DNA repair associated)
- ERCC4 (ERCC excision repair 4, endonuclease catalytic subunit)
- EXD2 (exonuclease 3'-5' domain containing 2)
- GEN1 (GEN1, Holliday junction 5' flap endonuclease)
- NABP1 (nucleic acid binding protein 1)
- NABP2 (nucleic acid binding protein 2)
- NBN (nibrin)
- NUCKS1 (nuclear casein kinase and cyclin dependent kinase substrate 1)
- RAD51AP1 (RAD51 associated protein 1)
- RAD51D (RAD51 paralog D)
- RMI1 (RecQ mediated genome instability 1)
- RNF138 (ring finger protein 138)
- RPA1 (replication protein A1)
- RPA2 (replication protein A2)

Genes annotated directly: involved in, IEA; IBA (6):
BRCA2 NSMCE2 PALB2 RAD51B RAD52 XRCC2

Further genes annotated to more specific terms (11):
MCM4 RAD21L1 RAD51C RAD21 NIPBL FANCM MCM3 MCM6 MCM2 NIPBLZ FANCB
